GO term: histone H4K12 methyltransferase activity
Species: Macaca mulatta
Database: Gene Ontology annotations
Description: Catalysis of the reaction: S-adenosyl-L-methionine + histone H4 L-lysine (position 12) = S-adenosyl-L-homocysteine + histone H4 N6-methyl-L-lysine (position 12). This reaction is the addition of a methyl group to the lysine residue at position 12 of the histone H4 protein.
Identifier: GO:0140984
Synonyms: histone H4 lysine 12-specific methyltransferase activity; histone H4K12 methylation; histone lysine N-methyltransferase activity (H4-K12 specific); histone methylase activity (H4-K12 specific); histone methyltransferase activity (H4-K12 specific); histone-H4K12 methyltransferase activity
Parent terms: is a protein-lysine N-methyltransferase activity; is a histone H4 methyltransferase activity
Aspect: molecular function
Evidence codes: IEA electronic annotation

Genes annotated directly (1):
- HEMK2 (HemK methyltransferase 2, ETF1 glutamine and histone H4 lysine): enables, IEA
